hsa03030 DNA replication
Homo sapiens, miEAA, miRWalk Pathways mature

microRNAs (60):
- hsa-let-7b-5p
- hsa-let-7e-5p
- hsa-miR-1-3p
- hsa-miR-103a-3p
- hsa-miR-1180-3p
- hsa-miR-1226-3p
- hsa-miR-1229-3p
- hsa-miR-124-3p
- hsa-miR-125b-5p
- hsa-miR-1260b
- hsa-miR-1296-5p
- hsa-miR-1301-3p
- hsa-miR-130b-3p
- hsa-miR-130b-5p
- hsa-miR-146a-5p
- hsa-miR-149-5p
- hsa-miR-155-5p
- hsa-miR-15a-5p
- hsa-miR-16-5p
- hsa-miR-183-5p
- hsa-miR-186-5p
- hsa-miR-18a-3p
- hsa-miR-18a-5p
- hsa-miR-1914-5p
- hsa-miR-192-5p
- hsa-miR-193b-3p
- hsa-miR-196a-5p
- hsa-miR-197-3p
- hsa-miR-19b-3p
- hsa-miR-20a-5p
- hsa-miR-215-5p
- hsa-miR-222-3p
- hsa-miR-24-3p
- hsa-miR-25-3p
- hsa-miR-26b-5p
- hsa-miR-29a-3p
- hsa-miR-30a-5p
- hsa-miR-31-3p
- hsa-miR-31-5p
- hsa-miR-320a-3p
- hsa-miR-324-3p
- hsa-miR-324-5p
- hsa-miR-328-3p
- hsa-miR-331-3p
- hsa-miR-335-5p
- hsa-miR-339-5p
- hsa-miR-34a-5p
- hsa-miR-423-3p
- hsa-miR-484
- hsa-miR-500a-5p
- hsa-miR-501-3p
- hsa-miR-503-5p
- hsa-miR-615-3p
- hsa-miR-7-5p
- hsa-miR-744-5p
- hsa-miR-885-5p
- hsa-miR-92a-3p
- hsa-miR-93-3p
- hsa-miR-93-5p
- hsa-miR-99b-5p
